# Esrrg (estrogen-related receptor gamma) (part 2 of 2)

Organism: Mus musculus
Source: TFLink, small- and large-scale evidence

Targets, continued:
Moap1, Mob1a, Mob1b, Mob3a, Mob4, Mocos, Mocs2, Mon1a, Morc3, Morf4l1, Morf4l2, Morn5, Mospd3, Mov10, Mpc1, Mpc2, Mphosph10, Mphosph8, Mpi, Mplkip, Mpnd, Mpp7, Mpst, Mpv17l, Mpv17l2,
Mpz, Mre11a, Mri1, Mrm1, Mrm3, Mroh1, Mroh7, Mrpl11, Mrpl12, Mrpl13, Mrpl14, Mrpl15, Mrpl18, Mrpl2, Mrpl27, Mrpl3, Mrpl33, Mrpl34, Mrpl39, Mrpl4, Mrpl43, Mrpl45, Mrpl47, Mrpl49, Mrpl50,
Mrpl51, Mrpl55, Mrpl58, Mrps10, Mrps14, Mrps15, Mrps17, Mrps18b, Mrps2, Mrps21, Mrps24, Mrps25, Mrps26, Mrps27, Mrps28, Mrps30, Mrps33, Mrps34, Mrps5, Mrps6, Mrrf, Mrs2, Msantd1, Msh2, Msh3,
Msi2, Msl1, Msl3, Msmp, Msto1, Mt1, Mt2, Mta2, Mta3, Mtarc2, Mtbp, Mtch1, Mtch2, Mtcl1, Mterf3, Mtfp1, Mtfr1, Mtfr1l, Mtg1, Mtg2, Mthfd1, Mthfd2l, Mthfsl, Mtif2, Mtmr4,
Mtmr9, Mtnap1, Mtpn, Mtrex, Mtrf1l, Mtrr, Mturn, Mtx1, Muc1, Mul1, Mus81, Mvb12b, Mvd, Mvk, Myb, Mycbp, Myh10, Myh6, Myh9, Myl12a, Mylip, Mylpf, Mymx, Mynn, Myo10,
Myo15b, Myo18a, Myo5a, Myo9b, Myorg, Mypop, Myrf, N4bp2, Naa12, Naa30, Naa35, Naa50, Nab2, Nabp1, Nacc2, Nadk, Nadk2, Nadsyn1, Nags, Nans, Napepld, Napg, Narf, Nat10, Nat8,
Nat8f3, Nat8f5, Nav1, Naxd, Nbeal2, Ncapd2, Ncaph2, Ncbp2, Nceh1, Ncf1, Nck1, Ncoa2, Ncoa7, Ncor2, Ndc1, Nde1, Ndel1, Ndrg1, Ndrg2, Ndufa1, Ndufa10, Ndufa12, Ndufa13, Ndufa3, Ndufa5,
Ndufa7, Ndufab1, Ndufaf3, Ndufaf4, Ndufaf6, Ndufaf8, Ndufb10, Ndufb2, Ndufb4, Ndufb5, Ndufb6, Ndufb7, Ndufb8, Ndufb9, Ndufc1, Ndufc2, Ndufs1, Ndufs3, Ndufs5, Ndufs6, Ndufs7, Ndufs8, Ndufv1, Ndufv3, Necap1,
Nectin1, Nectin2, Nedd1, Nedd8, Nefm, Neil2, Nek11, Nelfa, Nelfb, Nemp1, Nepn, Net1, Neu1, Neu2, Neurl2, Neurl4, Nexn, Nf2, Nfe2l1, Nfe2l2, Nfia, Nfib, Nfic, Nfkbid, Nfkbiz,
Nfx1, Nfyc, Ngef, Ngly1, Nherf2, Nhlrc1, Nhlrc3, Nhs, Nhsl1, Niban1, Nicn1, Nicol1, Ninj1, Nipa2, Nipal3, Nipsnap1, Nisch, Nkapd1, Nkiras2, Nktr, Nle1, Nlgn1, Nlk, Nlrp6, Nlrx1,
Nme2, Nme6, Nmnat1, Nmnat3, Nmt1, Nod2, Nolc1, Nomo1, Nop14, Nop16, Nop53, Nop56, Nop9, Nos1ap, Nosip, Notch1, Nova1, Nox4, Npas2, Npffr2, Nphp4, Nploc4, Nqo2, Nr0b1, Nr0b2,
Nr1d1, Nr1d2, Nr1h3, Nr1h4, Nr2c1, Nr2f2, Nr2f6, Nr3c2, Nr4a1, Nr6a1, Nrbf2, Nrep, Nrg4, Nrip1, Nrn1, Nrp1, Nsd3, Nsfl1c, Nsl1, Nsmaf, Nsmce4a, Nsmf, Nsun4, Nt5c, Nt5c2,
Nt5c3, Nt5dc3, Ntmt1, Ntn1, Ntn3, Ntn4, Nuak1, Nub1, Nubp2, Nudcd1, Nudcd3, Nudt13, Nudt19, Nudt22, Nudt3, Nudt5, Nudt7, Nudt8, Nudt9, Nufip2, Numb, Nup133, Nup153, Nup37, Nup50,
Nup54, Nup58, Nup88, Nupr2, Nyap1, Oaf, Oas1c, Oas1f, Oat, Oaz1, Oaz2, Obi1, Odad1, Odf2, Odr4, Ogdh, Ogfrl1, Ogg1, Ogt, Olfm4, Opa1, Opa3, Oplah, Optn, Or2t48,
Or5m10b, Orai1, Osbp, Osbpl2, Osbpl3, Osbpl7, Osbpl8, Osgin1, Osr2, Otub1, Otud4, Otud6b, Otulin, Ovol1, Oxa1l, Oxct1, Oxld1, Oxnad1, Oxr1, Oxsm, Oxt, P2rx4, P2ry2, Pa2g4, Pabir2,
Pabpc4, Pacrg, Pacs1, Paf1, Pafah1b2, Pafah2, Pag1, Pagr1b, Pah, Paics, Paip1, Pak1ip1, Pak4, Pak6, Pakap, Palld, Palm, Pan3, Pank1, Papss1, Pard3, Pard6g, Parg, Park7, Parp11,
Parp2, Parp4, Parpbp, Pars2, Patz1, Pax8, Paxx, Pbrm1, Pbx3, Pcbd1, Pcbd2, Pcbp1, Pcbp3, Pcca, Pcdh1, Pcdh9, Pcf11, Pcgf5, Pcid2, Pcif1, Pck1, Pcmtd1, Pcmtd2, Pcnp, Pcolce,
Pcsk4, Pcsk5, Pctp, Pcx, Pcyox1, Pcyt2, Pdcd11, Pdcd6, Pdcl3, Pde12, Pde1b, Pde4c, Pde4d, Pde4dip, Pde7a, Pde7b, Pde8a, Pde9a, Pdgfa, Pdgfb, Pdgfc, Pdha1, Pdhb, Pdhx, Pdia4,
Pdik1l, Pdk1, Pdk2, Pdk4, Pdlim7, Pdp1, Pdpk1, Pdpr, Pdrg1, Pdss1, Pdss2, Pdxk, Pdzd7, Pdzd8, Pdzk1ip1, Pebp1, Pecam1, Pelo, Pelp1, Pepd, Per3, Perp, Pet117, Pex10, Pex11a,
Pex11b, Pex11g, Pex12, Pex19, Pex3, Pex5, Pex6, Pfkfb2, Pfkfb4, Pfkm, Pfn4, Pgam1, Pgap2, Pgap3, Pgap4, Pgap6, Pgbd1, Pgm2, Phactr2, Phb1, Phb2, Phc3, Pheta1, Phf1, Phf12,
Phf13, Phf14, Phf19, Phf20, Phf21a, Phf21b, Phf24, Phf5a, Phf8, Phka1, Phkb, Phlda1, Phldb1, Phldb2, Phlpp1, Phospho1, Phtf1, Phyh, Phyhd1, Phyhipl, Phykpl, Pi4kb, Pias2, Pick1, Pigk,
Pigl, Pigo, Pigp, Pigv, Pigw, Pigx, Pih1d2, Pik3r1, Pim3, Pip4k2c, Pipox, Pisd, Pithd1, Pitpna, Pitpnb, Pitpnm1, Pitpnm2, Pitrm1, Pjvk, Pkd1, Pkhd1, Pkig, Pkn1, Pknox1, Pkp2,
Pkp4, Pla2g15, Plcb3, Plcb4, Plcd4, Plcg1, Plcl1, Pld1, Plec, Plek2, Plekha1, Plekha2, Plekha6, Plekha8, Plekhb2, Plekhd1, Plekhf1, Plekhf2, Plekhg3, Plekhg5, Plekhh1, Plekhm2, Plin2, Plin5, Plk2,
Plpp1, Plpp2, Plpp5, Plppr1, Plscr2, Plxna2, Plxnb1, Plxnb2, Plxnd1, Pm20d1, Pm20d2, Pmf1, Pmm2, Pms2, Pnkd, Pnkp, Pnn, Pnp, Pnpla2, Pnpla8, Pnrc1, Poc1a, Poc5, Podn, Pogk,
Poldip2, Poldip3, Pole, Pole4, Polg, Polr1a, Polr1c, Polr1d, Polr1h, Polr1has, Polr2a, Polr2c, Polr2d, Polr2h, Polr2m, Polr3a, Polr3c, Polr3d, Polr3f, Pomgnt1, Pomp, Pon3, Pop1, Pop5, Por,
Pou2af3, Pou3f3, Ppa1, Ppa2, Ppan, Ppara, Ppat, Ppcs, Ppdpf, Ppfibp2, Pphln1, Ppia, Ppif, Ppig, Ppil6, Ppip5k1, Ppm1b, Ppm1d, Ppm1e, Ppm1g, Ppm1h, Ppm1k, Ppm1l, Ppp1cb, Ppp1cc,
Ppp1r10, Ppp1r12a, Ppp1r12b, Ppp1r13b, Ppp1r15b, Ppp1r16a, Ppp1r1b, Ppp1r2, Ppp1r3e, Ppp2ca, Ppp2cb, Ppp2r1b, Ppp2r2a, Ppp2r2d, Ppp2r5a, Ppp3ca, Ppp4r1, Ppp4r3a, Ppp4r3b, Ppp4r4, Ppp5c, Ppp6r1, Pprc1, Ppt2, Pptc7,
Pradc1, Prcp, Prdm11, Prdm15, Prdm16, Prdx1, Prdx2, Prdx6, Prep, Prepl, Prickle3, Prickle4, Prima1, Primpol, Prkacb, Prkar1b, Prkcz, Prkra, Prkx, Prlr, Prmt7, Prob1, Proc, Prodh, Prodh2,
Proser1, Proser3, Prpf38b, Prpf4, Prpf40a, Prps1l3, Prpsap2, Prr11, Prr14, Prr15l, Prr3, Prr5, Prrc1, Prrc2b, Prrg2, Prxl2c, Psat1, Psd, Psen1, Psen2, Psma1, Psma3, Psma4, Psma6, Psmb10,
Psmb3, Psmb5, Psmc3ip, Psmd12, Psmd13, Psmd9, Psme2, Psme3ip1, Psmg1, Pspc1, Pstk, Ptbp1, Ptcd2, Ptcd3, Ptdss2, Ptges2, Ptges3, Ptgfr, Ptgr2, Pth1r, Ptma, Ptp4a1, Ptp4a2, Ptpa, Ptpn1,
Ptpn12, Ptpn13, Ptpn14, Ptpn18, Ptpn2, Ptpn21, Ptpn3, Ptpn4, Ptpn6, Ptpn7, Ptprd, Ptprf, Ptprg, Ptprj, Ptprk, Ptprm, Ptprn, Ptprs, Ptrhd1, Pts, Pttg1, Pttg1ip, Pum1, Purb, Pus10,
Pus7l, Pusl1, Pvalb, Pxmp2, Pxn, Pxylp1, Pycr3, Pygb, Pygl, Pygm, Qprt, Qrich1, Qrsl1, Qtman, Qtrt1, Qtrt2, R3hcc1l, Rab10, Rab11fip3, Rab11fip5, Rab14, Rab17, Rab18, Rab1a, Rab21,
Rab22a, Rab23, Rab25, Rab2b, Rab32, Rab34, Rab3il1, Rab40b, Rab40c, Rab6a, Rab7, Rab8a, Rab9, Rabep1, Rabep2, Rabepk, Rabggtb, Rac1, Rac3, Rad23a, Rad23b, Rad51, Rad9a, Rad9b, Rae1,
Raf1, Rai14, Ralbp1, Ralgapb, Ralgds, Ralgps2, Ramacl, Rangap1, Rangrf, Rap1gap, Rap1gds1, Rap2c, Rapgef2, Rapgef3, Rapgefl1, Raph1, Rapsn, Rara, Rarb, Rarg, Rasa1, Rasa2, Rasal1, Rasgef1b, Rasgrp2,
Rasl10a, Rasl10b, Rasl2-9, Rassf1, Rassf3, Rassf6, Rassf8, Rassf9, Rb1, Rb1cc1, Rbbp4, Rbbp6, Rbbp8, Rbck1, Rbfox3, Rbm11, Rbm15, Rbm17, Rbm18, Rbm19, Rbm20, Rbm25, Rbm26, Rbm38, Rbm39,
Rbm47, Rbm48, Rbm5, Rbms1, Rbpj, Rbpms2, Rcan1, Rcan3, Rcbtb1, Rcbtb2, Rce1, Rchy1, Rcn1, Rcor3, Rdh10, Rdh13, Rdh14, Rdh5, Rdm1, Rec114, Reep3, Reep6, Rela, Repin1, Rere,
Retreg2, Retsat, Rev3l, Rexo1, Rexo4, Rfc1, Rfc4, Rfesd, Rffl, Rfk, Rfx1, Rfxank, Rgl2, Rgl3, Rgp1, Rgs10, Rgs11, Rgs12, Rgs2, Rgs6, Rhbdf1, Rhbdf2, Rhbg, Rhoa, Rhobtb1,
Rhoc, Rhoq, Rhot2, Ric1, Rictor, Rilp, Rin1, Rin2, Riox2, Ripk1, Rita1, Rmdn1, Rmnd1, Rmnd5a, Rnase13, Rnaseh2a, Rnaseh2b, Rnasel, Rnf103, Rnf111, Rnf113a1, Rnf114, Rnf121, Rnf122, Rnf123,
Rnf126, Rnf13, Rnf135, Rnf14, Rnf145, Rnf146, Rnf149, Rnf152, Rnf167, Rnf170, Rnf19a, Rnf2, Rnf213, Rnf214, Rnf31, Rnf38, Rnf4, Rnf40, Rnf44, Rnf5, Rnf6, Rnf7, Rnft2, Rnmt, Rnps1,
Rock2, Rogdi, Rom1, Ror2, Rora, Rorc, Rpa1, Rpa3, Rpain, Rpl12, Rpl15, Rpl18, Rpl22, Rpl23a, Rpl24, Rpl29, Rpl3, Rpl30, Rpl34, Rpl35a, Rpl36, Rpl36a, Rpl7, Rpl7a, Rplp2,
Rpp14, Rprd2, Rps14, Rps19, Rps19bp1, Rps20, Rps23rg1, Rps27a, Rps27l, Rps28, Rps3, Rps6, Rps6ka1, Rps6ka3, Rps6kc1, Rps8, Rptor, Rpusd3, Rragb, Rragc, Rragd, Rreb1, Rrm2b, Rrn3, Rrp36,
Rsad1, Rsbn1l, Rsf1, Rsph3a, Rsph3b, Rspry1, Rsrp1, Rtel1, Rtkn, Rtl6, Rtn3, Rtn4, Rtn4ip1, Rtn4rl1, Rubcn, Rufy1, Rufy2, Rufy3, Rufy4, Rundc3b, Runx3, Rusc2, Rusf1, Rwdd1, Rwdd2b,
Rwdd3, Rxrb, Rxylt1, S100a1, S100a10, S100a13, Sack1b, Sack1g, Sacm1l, Sacs, Safb, Safb2, Samd1, Samd4, Samd9l, Samhd1, Sanbr, Sap30, Sar1b, Sardh, Sart3, Sash1, Sat1, Saxo2, Sbf1,
Sbno1, Scaf1, Scaf11, Scamp2, Scamp5, Scara5, Scarb1, Scarb2, Scfd2, Scg5, Schip1, Scn1b, Sco1, Scoc, Scp2, Scrn1, Scrn2, Sct, Scyl2, Sdad1, Sdc1, Sdc4, Sdha, Sdhaf2, Sdhaf4,
Sdhb, Sdhd, Sec14l1, Sec14l2, Sec16a, Sec24a, Sec24c, Sec24d, Sec31b, Sec61a1, Sec61a2, Sec62, Secisbp2, Seh1l, Sel1l3, Selenop, Selenot, Sem1, Sema3b, Sema4a, Sema4b, Sema4c, Sema5a, Senp1, Senp5,
Senp6, Sephs1, Sephs2, Septin1, Septin11, Septin12, Septin4, Septin6, Septin9, Serac1, Serbp1, Serf2, Sergef, Serpina10, Serpine1, Serpinf2, Serpinh1, Sertad1, Sertad2, Setbp1, Setd1a, Setd5, Setx, Sf1, Sf3a3,
Sf3b1, Sf3b3, Sfpq, Sfxn5, Sgk2, Sgk3, Sgms1, Sgsm1, Sgtb, Sh2b1, Sh2b3, Sh2d3c, Sh3bp4, Sh3d19, Sh3gl2, Sh3rf1, Sh3tc1, Sh3tc2, Shank1, Shb, Shcbp1, Shcbp1l, Shf, Shisa5, Shld1,
Shld2, Shoc2, Shroom3, Siae, Siah1a, Siah2, Sigmar1, Sik1, Sik2, Sik3, Sil1, Sim2, Sin3a, Sinhcaf, Sipa1l3, Sirpa, Sirt1, Sirt2, Sirt3, Sis, Siva1, Six1, Six4, Six5, Ska2,
Ska3, Ski, Skic3, Skida1, Skil, Skp1, Skp2, Slain1, Slain2, Slc11a2, Slc12a4, Slc12a7, Slc13a4, Slc16a1, Slc16a10, Slc16a11, Slc16a2, Slc16a3, Slc16a5, Slc16a7, Slc17a1, Slc17a3, Slc17a6, Slc19a1, Slc19a2,
Slc1a4, Slc1a5, Slc20a1, Slc20a2, Slc22a23, Slc22a30, Slc22a4, Slc22a5, Slc22a7, Slc23a1, Slc25a11, Slc25a12, Slc25a15, Slc25a19, Slc25a22, Slc25a25, Slc25a26, Slc25a28, Slc25a29, Slc25a3, Slc25a32, Slc25a34, Slc25a39, Slc25a4, Slc25a42,
Slc25a45, Slc25a5, Slc25a51, Slc26a1, Slc26a2, Slc26a8, Slc27a1, Slc27a2, Slc27a4, Slc29a1, Slc2a12, Slc2a2, Slc2a5, Slc2a7, Slc2a8, Slc2a9, Slc30a2, Slc30a6, Slc31a1, Slc31a2, Slc33a1, Slc33a2, Slc34a1, Slc34a3, Slc35a2,
Slc35a3, Slc35a4, Slc35c1, Slc35d2, Slc35e2, Slc35f2, Slc35f5, Slc37a2, Slc37a4, Slc38a3, Slc38a6, Slc38a9, Slc39a13, Slc39a6, Slc39a7, Slc39a8, Slc40a1, Slc41a2, Slc43a2, Slc44a1, Slc44a2, Slc45a4, Slc47a1, Slc4a2, Slc4a3,
Slc4a4, Slc4a5, Slc51a, Slc51b, Slc52a2, Slc5a10, Slc5a11, Slc5a12, Slc5a2, Slc5a3, Slc60a2c, Slc66a2, Slc67a1, Slc68a2, Slc6a13, Slc6a19, Slc6a6, Slc6a7, Slc6a8, Slc72a1, Slc7a2, Slc7a5, Slc7a6os, Slc7a7, Slc7a9,
Slc8b1, Slc9a2, Slc9a3, Slc9d1, Slco2a1, Slco3a1, Slco4a1, Slfn9, Slit2, Slk, Slmap, Slx4ip, Smad3, Smad6, Smad7, Smagp, Smap1, Smap2, Smarcal1, Smarcc1, Smarcd3, Smc2, Smcp, Smdt1, Smg1,
Smg5, Smg7, Smg8, Smg9, Smim1, Smim10l1, Smim13, Smim14, Smim20, Smim22, Smim26, Smim29, Smim30, Smim35, Smim5, Smim7, Smim8, Smlr1, Smpd2, Smtn, Smtnl2, Smyd2, Smyd5, Snai1, Snai3,
Snap23, Snap29, Snap47, Snapc3, Snd1, Snrnp35, Snrnp70, Snrpa1, Snrpe, Snrpf, Sntb2, Snx1, Snx11, Snx13, Snx14, Snx15, Snx16, Snx17, Snx18, Snx21, Snx25, Snx29, Snx3, Snx30, Snx5,
Snx6, Socs1, Socs2, Socs7, Sod1, Sod2, Sod3, Son, Sorbs1, Sowahb, Sowahc, Sox12, Sox15, Sp1, Sp2, Sp3, Spa17, Spaca6, Spag8, Spag9, Spast, Spata1, Spata13, Spata17, Spata2,
Spata2l, Spata31e3, Spata33, Spata6l, Spats1, Spats2l, Spc24, Spc25, Spcs1, Specc1, Spg7, Sphk2, Spice1, Spin1, Spink1, Spint1, Spint2, Spmip6, Spmip7, Spns1, Spp1, Spp2, Sppl3, Spr, Spring1,
Sprtn, Spry2, Spsb3, Sptan1, Sptbn1, Sptlc2, Sra1, Srcap, Srcin1, Srd5a3, Srebf1, Srebf2, Srek1ip1, Srfbp1, Sri, Srpk2, Srpra, Srrm2, Srrm3, Srrt, Srsf1, Srsf10, Srsf11, Srsf2, Srsf4,
Srsf6, Srsf9, Ss18l2, Ssbp2, Ssc4d, Ssh1, Ssmem1, Ssx2ip, St13, St3gal2, St3gal3, St6gal1, St6galnac2, St6galnac4, St8sia1, St8sia5, St8sia6, Stab2, Stag1, Stag2, Stam, Stard10, Stard13, Stard3, Stard4,
Stard7, Stat3, Stat5a, Stat5b, Stc1, Stc2, Steap2, Steap3, Stim1, Stk11, Stk16, Stk24, Stk25, Stk35, Stk38, Stkld1, Stmn1, Stmn2, Ston1, Ston2, Stox2, Stpg1, Stpg4, Stra8, Stradb,
Strbp, Strip1, Strip2, Strn3, Stt3a, Stt3b, Stub1, Stx4a, Stx6, Stx8, Stxbp4, Styxl1, Sucla2, Suclg1, Sugct, Sugp2, Sult1a1, Sumo1, Sumo3, Sun2, Sun3, Sun5, Supt20, Supt5, Supv3l1,
Surf6, Susd2, Susd3, Susd6, Svbp, Swi5, Swt1, Syce2, Syde2, Sympk, Syncrip, Syne2, Syne3, Syngr4, Synpo, Sypl2, Sys1, Syt2, Syt3, Syt7, Sytl2, Szrd1, Szt2, Tacc3, Taco1,
Tada1, Tada3, Taf11, Taf3, Taf4, Taf4b, Taf5, Taf6l, Taf9, Tagln2, Taldo1, Tanc1, Taok2, Tapbp, Tapt1, Tarbp2, Tardbp, Tars3, Tasor, Tatdn1, Tatdn2, Tax1bp1, Tax1bp3, Tbc1d10b, Tbc1d12,
Tbc1d14, Tbc1d15, Tbc1d20, Tbc1d24, Tbc1d32, Tbc1d4, Tbc1d5, Tbc1d9b, Tbcd, Tbcel, Tbkbp1, Tbl1x, Tbl1xr1, Tbpl1, Tbrg4, Tbx2, Tcaim, Tcf19, Tcf24, Tcf4, Tcf7l2, Tchhl1, Tchp, Tcim, Tcirg1,
Tcp1, Tcp11l1, Tcta, Tctn3, Tdg, Tdp2, Tdrd3, Tead3, Tec, Tef, Tefm, Ten1, Tenm4, Tent4b, Tep1, Tepsin, Terb1, Terf2, Tesk1, Tex14, Tex2, Tex22, Tex26, Tex261, Tex264,
Tex9, Tfap4, Tfb1m, Tfdp2, Tfeb, Tff3, Tfg, Tfrc, Tgfb1, Tgfbr3l, Tgfbrap1, Tgif1, Tgm2, Thap12, Thap2, Thap4, Thbd, Them7, Thoc7, Thpo, Thra, Thrap3, Thrb, Thumpd3, Tia1,
Tifa, Tigd2, Tigd5, Timm10, Timm13, Timm23, Timm44, Timm8b, Timmdc1, Timp3, Tinag, Tiparp, Tiprl, Tjap1, Tjp1, Tkfc, Tkt, Tlcd1, Tlcd2, Tlcd3a, Tle3, Tle4, Tle5, Tle6, Tlk2,
Tln1, Tlr5, Tm2d3, Tm6sf2, Tm7sf3, Tm9sf1, Tm9sf2, Tm9sf3, Tma7, Tmbim6, Tmc6, Tmco4, Tmed10, Tmed2, Tmem106a, Tmem11, Tmem115, Tmem116, Tmem117, Tmem120a, Tmem120b, Tmem123, Tmem125, Tmem126b, Tmem127,
Tmem128, Tmem129, Tmem135, Tmem138, Tmem139, Tmem140, Tmem143, Tmem144, Tmem147, Tmem14c, Tmem150a, Tmem151a, Tmem161a, Tmem161b, Tmem171, Tmem176a, Tmem176b, Tmem177, Tmem179b, Tmem18, Tmem184a, Tmem184b, Tmem184c, Tmem185b, Tmem186,
Tmem192, Tmem198, Tmem201, Tmem209, Tmem214, Tmem220, Tmem222, Tmem229a, Tmem240, Tmem248, Tmem25, Tmem266, Tmem267, Tmem268, Tmem37, Tmem38a, Tmem38b, Tmem39b, Tmem41a, Tmem42, Tmem43, Tmem52, Tmem52b, Tmem63b, Tmem72,
Tmem79, Tmem82, Tmem87a, Tmem9b, Tmf1, Tmie, Tmigd3, Tmod2, Tmprss2, Tmt1a, Tmtc4, Tnfaip2, Tnfaip8, Tnfrsf1a, Tnfrsf9, Tnfsf10, Tnfsf12, Tnfsf13, Tnfsfm13, Tnik, Tnip1, Tnk1, Tnpo1, Tnpo3, Tnrc18,
Tnrc6a, Tnrc6c, Tns1, Tns3, Tob1, Tob2, Tomm20, Tomm40, Tomm40l, Tomm5, Tomm7, Tomm70a, Top3b, Tor1aip1, Tor1b, Tor4a, Tox4, Tpd52, Tpd52l2, Tpgs2, Tpi1, Tpmt, Tppp, Tppp3, Tpr,
Tpra1, Tprkb, Tprn, Tpt1, Trabd, Traf4, Traf5, Traj27, Trak2, Trap1, Trappc10, Trappc11, Trappc12, Trappc13, Trappc2b, Trappc6a, Trappc8, Treh, Trib2, Trim12a, Trim13, Trim14, Trim2, Trim23, Trim26,
Trim34b, Trim35, Trim37, Trim41, Trim45, Trim46, Trim47, Trim59, Trim7, Trim71, Trio, Trip11, Trip12, Trir, Trmo, Trmt11, Trmt1l, Trmt44, Trmt5, Trmt61a, Trmt9b, Trmu, Trnau1ap, Trp53bp1, Trp53bp2,
Trp53inp2, Trp53rka, Trp53rkb, Trpa1, Trpm7, Trpv4, Trpv5, Tsacc, Tsc22d1, Tsc22d2, Tsen15, Tsen2, Tsen34, Tsen54, Tsfm, Tsnaxip1, Tspan14, Tspan15, Tspan3, Tspan4, Tspan9, Tspear, Tspo, Tspoap1, Tspyl4,
Tsr1, Tssk6, Tst, Ttbk2, Ttc14, Ttc22, Ttc32, Ttc33, Ttc36, Ttc39a, Ttc39b, Ttc39d, Ttc41, Ttc7, Ttc8, Ttk, Ttyh1, Tuba1b, Tuba1c, Tubb2b, Tube1, Tubgcp2, Tubgcp4, Tufm, Tulp4,
Tusc1, Tusc3, Tut7, Tvp23b, Twnk, Txn1, Txn2, Txndc11, Txndc12, Txndc17, Txndc5, Txndc9, Txnip, Txnl4a, Txnrd1, Txnrd2, Txnrd3, Tyw3, Tyw5, U2af1, U2surp, Uap1, Uba5, Uba52, Ubac1,
Ubap1, Ubap2, Ubap2l, Ubc, Ube2a, Ube2b, Ube2d1, Ube2d2a, Ube2d3, Ube2e2, Ube2e3, Ube2f, Ube2i, Ube2j1, Ube2k, Ube2l3, Ube2m, Ube2n, Ube2q1, Ube2r2, Ube2s, Ube2v1, Ube2w, Ube3a, Ube3d,
Ube4a, Ubl3, Ubl7, Ublcp1, Ubp1, Ubqln1, Ubqln4, Ubr5, Ubtd2, Ubxn10, Ubxn4, Ubxn6, Uchl4, Uck1, Uckl1, Uevld, Ugdh, Ugt1a6a, Ugt1a6b, Ugt2b38, Ugt3a1, Ugt3a2, Uhrf1, Uhrf2, Ulk1,
Ulk4, Umad1, Umod, Unc119b, Unc45a, Unc50, Unc5b, Unc5c, Ung, Upb1, Upf2, Upk3bl, Upp1, Upp2, Uqcc1, Uqcc3, Uqcc4, Uqcc6, Uqcr10, Uqcr11, Uqcrb, Uqcrc1, Uqcrc2, Uqcrfs1, Uqcrh,
Uqcrq, Urgcp, Urm1, Uroc1, Usf1, Usf2, Uso1, Usp10, Usp12, Usp14, Usp15, Usp16, Usp17lc, Usp19, Usp2, Usp22, Usp28, Usp3, Usp34, Usp35, Usp37, Usp39, Usp4, Usp42, Usp43,
Usp45, Usp46, Usp48, Usp49, Usp5, Usp54, Usp8, Uspl1, Uvssa, Vamp2, Vamp3, Vamp4, Vamp5, Vamp8, Vapa, Vars2, Vasp, Vav3, Vcf1, Vcl, Vcpip1, Vdac1, Vdac2, Vdr, Vegfa,
Vegfb, Vezf1, Vipas39, Virma, Vma12, Vma22, Vmac, Vmn1r4, Vmp1, Vnn1, Vopp1, Vpreb1a, Vps11, Vps13b, Vps13c, Vps13d, Vps26a, Vps26b, Vps26c, Vps28, Vps33a, Vps50, Vps51, Vps53, Vps8,
Vps9d1, Vsig10, Vti1a, Wapl, Wars1, Washc2, Washc4, Wbp11, Wbp4, Wdfy1, Wdfy3, Wdpcp, Wdr1, Wdr17, Wdr18, Wdr25, Wdr3, Wdr4, Wdr41, Wdr53, Wdr73, Wdr75, Wdr77, Wdr82, Wdr89,
Wdr95, Wdsub1, Wee1, Wfikkn2, Wipf2, Wipi2, Wiz, Wls, Wnk1, Wnk4, Wnt5b, Wrap73, Wsb1, Wsb2, Wtap, Wwc2, Wwtr1, Xbp1, Xdh, Xndc1, Xntrpc, Xpa, Xpnpep1, Xpnpep3, Xpo4,
Xpo6, Xpot, Xrcc6, Xtbd1, Xylb, Yae1d1, Yaf2, Yap1, Ybx1, Ybx3, Yes1, Yipf2, Yipf3, Yjefn3, Yod1, Ypel2, Yrdc, Ythdc1, Ythdf3, Ywhab, Ywhae, Ywhag, Ywhah, Ywhaq, Ywhaz,
Yy1, Zbed4, Zbtb1, Zbtb10, Zbtb16, Zbtb18, Zbtb2, Zbtb22, Zbtb25, Zbtb38, Zbtb40, Zbtb44, Zbtb48, Zbtb5, Zbtb7a, Zbtb7b, Zbtb7c, Zbtb8os, Zc3h12a, Zc3h12c, Zc3h13, Zc3h18, Zc3h6, Zc3hc1, Zcchc14,
Zcchc2, Zcchc4, Zcchc7, Zcchc8, Zcrb1, Zdhhc12, Zdhhc13, Zdhhc14, Zdhhc17, Zdhhc23, Zdhhc3, Zdhhc5, Zdhhc6, Zdhhc7, Zdhhc8, Zeb2, Zer1, Zfand1, Zfand2a, Zfand5, Zfas1, Zfat, Zfc3h1, Zfp1006, Zfp101,
Zfp11, Zfp119b, Zfp12, Zfp128, Zfp142, Zfp146, Zfp219, Zfp229, Zfp236, Zfp24, Zfp251, Zfp267, Zfp27, Zfp276, Zfp277, Zfp280b, Zfp292, Zfp3, Zfp318, Zfp322a, Zfp326, Zfp335, Zfp354b, Zfp36, Zfp362,
Zfp36l1, Zfp36l2, Zfp384, Zfp386, Zfp395, Zfp397, Zfp398, Zfp407, Zfp41, Zfp410, Zfp422, Zfp426, Zfp428, Zfp438, Zfp444, Zfp46, Zfp467, Zfp503, Zfp523, Zfp526, Zfp532, Zfp553, Zfp563, Zfp568, Zfp575,
Zfp592, Zfp606, Zfp607b, Zfp608, Zfp617, Zfp618, Zfp62, Zfp629, Zfp637, Zfp64, Zfp644, Zfp655, Zfp661, Zfp672, Zfp688, Zfp689, Zfp69, Zfp691, Zfp7, Zfp706, Zfp708, Zfp712, Zfp719, Zfp729b, Zfp738,
Zfp740, Zfp759, Zfp763, Zfp768, Zfp787, Zfp791, Zfp827, Zfp846, Zfp87, Zfp871, Zfp882, Zfp93, Zfp933, Zfp94, Zfp943, Zfp946, Zfp948, Zfp960, Zfp961, Zfp963, Zfp975, Zfpl1, Zfpm1, Zfyve16, Zgpat,
Zhx1, Zic3, Zkscan17, Zkscan5, Zkscan6, Zmat1, Zmat4, Zmat5, Zmym5, Zmynd11, Zmynd12, Zmynd15, Zmynd8, Znfx1, Zng1, Znrf1, Znrf3, Zranb2, Zscan22, Zscan25, Zscan29, Zswim4, Zswim6, Zswim7, Zswim8,
Zyg11a, Zyx, Zzef1, Zzz3
